Organism: Homo sapiens
Source: miEAA, miRTarBase mature

microRNAs (1):
hsa-miR-335-5p

microRNA set: AKR1E2
